tRNA transcription
Homo sapiens, Gene Ontology annotations

The synthesis of transfer RNA (tRNA) from a DNA template.

Identifier: GO:0009304
Parent terms: is a DNA-templated transcription; is a tRNA metabolic process
Child terms with annotated genes: tRNA transcription by RNA polymerase III (11)
Aspect: biological process
Evidence codes: TAS traceable author statement

Genes annotated directly (2):
- BRF1 (BRF1 general transcription factor IIIB subunit): involved in, TAS PMID:8943358
- GTF3C1 (general transcription factor IIIC subunit 1): involved in, TAS PMID:8164661

Further genes annotated to more specific terms (10):
- GTF3C2 (general transcription factor IIIC subunit 2)
- GTF3C3 (general transcription factor IIIC subunit 3)
- GTF3C4 (general transcription factor IIIC subunit 4)
- GTF3C5 (general transcription factor IIIC subunit 5)
- GTF3C6 (general transcription factor IIIC subunit 6)
- POLR2E (RNA polymerase II, I and III subunit E)
- POLR2F (RNA polymerase II, I and III subunit F)
- POLR2L (RNA polymerase II, I and III subunit L)
- POLR3A (RNA polymerase III subunit A)
- POLR3D (RNA polymerase III subunit D)
